Organism: Homo sapiens
Source: miEAA, GO Annotations indirect mature

microRNAs (24):
- hsa-miR-6884-5p
- hsa-miR-4768-3p
- hsa-miR-6893-5p
- hsa-miR-888-5p
- hsa-miR-3934-3p
- hsa-miR-4695-5p
- hsa-miR-767-3p
- hsa-miR-665
- hsa-miR-3664-3p
- hsa-miR-4433a-3p
- hsa-miR-940
- hsa-miR-485-5p
- hsa-miR-4649-3p
- hsa-miR-1827
- hsa-miR-192-5p
- hsa-miR-3157-5p
- hsa-miR-4478
- hsa-miR-4691-3p
- hsa-miR-7160-5p
- hsa-miR-5192
- hsa-miR-4722-5p
- hsa-miR-193b-3p
- hsa-miR-6808-5p
- hsa-miR-3929

microRNA set: actin filament bundle organization (GO:0061572)
